Kinase: SBK2 (SH3 domain binding kinase family member 2)
Species: Homo sapiens
Database: KEA3, ARCHS4.coexp library
Content: genes co-expressed with the kinase across public RNA-seq samples

Co-expressed genes (300):
ACSBG2 ACTC1 ACTL7B ACTN2 ACTR3BP1 ACTR3BP4 ACTR3BP5 ACTRT1 ADAM6 ADAMTS7 ADPRHL1 AKAP1 AKAP4 ALPK3 ANKRD1 ANKRD54P1 AP2A1 ARHGAP35 ATP2A2 BOD1L2 BPIFA3 CABS1 CACNG6 CALR3 CARM1
CASQ2 CAV3 CCDC185 CCDC187 CCDC188 CCDC196 CCDC63 CCDC9 CDC42BPB CDH15 CFAP144P1 CHRND CHRNG CIMAP1D CKMT2 CLPB CLUH COX6A2 COX7A1 CPT1B CRIP2 CSDC2 CSRP3 CST8 DAG1
DBN1 DES DHRS7C DLST DMPK DNAAF3 DNAJB8 DNAJC4 DOK7 DRICH1 DUSP21 DUX4L13 EEF1A2 EIF4G1 ELOA3DP ESRRA ETNK2 EVX2 FABP3 FAM187B FAM90A9 FGFR4 FITM1 FNDC11 FNDC8
FOXO6 FSCB FUNDC2P2 G6PD GARIN1B GARIN3 GARIN4 GARIN5B GARIN6 GIGYF2 GOLGA2P6 GOLGA6B GOLGA6C GOLGA6D GOLGA6L10 GOLGA6L17P GOLGA6L2 GOLGA6L22 GOLGA6L3P GOLGA6L5P GOLGA6L6 GOLGA6L7 GOLGA8F GOLGA8G GOLGA8H
GOLGA8O GPC1 GPR148 GRAMD4P8 GSTM3P1 GTF2IP12 GTF2IP20 GTSF1L H1-7 H1-9P H2AP HCN4 HDAC11 HHATL HNRNPLP2 HOMER2P1 HOMER2P2 HRC HSPB2 HSPB3 HSPB7 ITGA7 ITGB1BP2 JPH2 KCNIP2
KIF1C KIF2B KREMEN2 KRT7 LDB3 LELP1 LMAN1L LMNTD2 LMOD2 LRRC14B LRTM3 LZTS2 MAST2 MB MEX3B MEX3D MFN2 MROH5 MS4A14 MTRNR2L11 MYBPC3 MYBPHL MYH6 MYH7B MYL4
MYL7 MYMK MYO18B MYOD1 MYOG MYOM2 MYOM3 MYOZ2 MYZAP NACC1 NALF2 NES NFE2L1 NKX2-5 NMRK2 NPIPB4 NPPA NPPB NSUN4 NT5DC4 NUP210P1 OBSCN OBSL1 ODF1 OGDH
OPLAH OPN1MW3 OR11K1P OR2H1 OR7E156P PACSIN3 PCDHGB1 PCSK4 PELP1 PERM1 PFN3 PGAM2 PLPP7 POPDC2 PPP1R2C PRM3 PRNT PROB1 PRR30 PRSS37 PTK7 PTP4A3 RAB11FIP5 RANGAP1 RAPSN
RBM24 RBPMS2 REXO1L2P RGS22 RNF151 RNY4P13 S100A1 SBK3 SCN4A SCN5A SGCA SGCG SH3RF2 SLC25A1P3 SLC25A4 SLC4A3 SLFNL1 SMCP SMKR1 SMPX SNTA1 SORBS3 SOX30 SPANXN1 SPANXN5
SPATA3 SPATA31A1 SPATA31A3 SPATA31A5 SPATA31C1 SPATA31C2 SPATA31D1 SPATA31D5P SPATA31E1 SPATA31F1 SPATA31F2P SPATA32 SPATC1 SPEM1 SPPL2C SPZ1 SRL SRRM5 STPG3 STYXL2 SUN5 SYNPO SYNPO2L TBC1D26 TBC1D28
TBC1D3B TBC1D3F TBC1D3G TBC1D3H TBC1D3P1 TBC1D3P2 TBX5 TCAP TCP11 TEAD2 TEAD4 TENM3 THSD4 TMEM191A TMEM191B TMEM191C TMEM63B TNNC1 TNNI1 TNNI3 TNNT1 TNNT2 TNP1 TP53TG3HP TPD52L3
TPM2 TPPP2 TRIM28 TRIM42 TRIM54 TSKS TSPAN9 TSSK1B TSSK2 TSSK3 TSSK6 TTLL8 TXNDC2 UBQLN3 UBQLNL UNC45B UTS2R VN1R32P WNK2 XIRP1 ZBTB47 ZCCHC13 ZDHHC19 ZNF513 ZNF628
